# retinitis pigmentosa 90

Organism: Rattus norvegicus
Source: Alliance of Genome Resources disease annotations
Evidence codes: IEA electronic annotation

A retinitis pigmentosa characterized by onset in the first decade of life of night blindness that has material basis in homozygous or compound heterozygous mutation in the IDH3A gene on chromosome 15q25.1.

Associated genes (1):
- Idh3a (isocitrate dehydrogenase (NAD(+)) 3 catalytic subunit alpha): implicated via orthology, IEA based on IDH3A (Hsa)

Identifier: DOID:0112147
Synonyms: IDH3A-RELATED CONDITION; RP90
Parent terms: is a autosomal recessive disease; is a retinitis pigmentosa
